Organism: Macaca mulatta
Source: Gene Ontology annotations
Aspect: biological process
Evidence codes: IBA biological aspect of ancestor; IEA electronic annotation

Genes annotated directly (2):
- FNDC5 (fibronectin type III domain containing 5): involved in, IBA; IEA
- METRNL: involved in, IBA

Genes annotated directly: involved in, IEA (11):
- RREB1 (ras responsive element binding protein 1)
- HNRNPU (heterogeneous nuclear ribonucleoprotein U)
- VSTM2A (V-set and transmembrane domain containing 2A)
- CBX4 (chromobox 4)
- NAPEPLD (N-acyl phosphatidylethanolamine phospholipase D)
- ZBTB7B (zinc finger and BTB domain containing 7B)
- FFAR4 (free fatty acid receptor 4)
- PTGS2 (prostaglandin-endoperoxide synthase 2)
- SIX1 (SIX homeobox 1)
- BMP7 (bone morphogenetic protein 7)
- SOX13 (SRY-box transcription factor 13)

GO term: positive regulation of brown fat cell differentiation
Any process that increases the rate, frequency, or extent of brown fat cell differentiation. Brown fat cell differentiation is the process in which a relatively unspecialized cell acquires specialized features of a brown adipocyte, an animal connective tissue cell involved in adaptive thermogenesis. Brown adipocytes contain multiple small droplets of triglycerides and a high number of mitochondria.
Identifier: GO:0090336
Parent terms: is a positive regulation of fat cell differentiation; is a regulation of brown fat cell differentiation
Regulates: positively regulates brown fat cell differentiation
